Organism: Mus musculus
Source: TFLink, small- and large-scale evidence (part 2 of 2)

Targets, continued:
Mtg1, Mthfd2l, Mthfr, Mthfsd, Mtif3, Mtln, Mtmr10, Mtmr2, Mtmr7, Mtmr9, Mtnd1, Mtnd2, Mtnd5, Mtnd6, Mto1, Mtrf1, Mtrr, Mttp, Mtus1, Mutyh, Mvb12a, Mvk, Mvp, Mxi1, Mycbp2,
Myd88, Mydgf, Myg1, Myl12a, Myl9, Mynn, Myo15b, Myo18a, Myo18b, Myo1h, Myo5c, Myo9b, Myorg, Mysm1, Mzt2, Naa10, Naa12, Naa16, Naa20, Naa40, Nabp1, Nadk, Naif1, Nampt, Nanos1,
Nap1l4, Napa, Napepld, Napsa, Nat10, Nat9, Nav1, Naxd, Nbeal1, Nbr1, Ncam1, Ncapd2, Ncapg, Ncaph2, Ncbp3, Ncf2, Nck1, Nckap1, Ncln, Ncoa2, Ncstn, Ndc1, Ndc80, Ndel1, Ndfip1,
Ndnf, Ndor1, Ndrg2, Ndrg3, Ndufa10, Ndufa12, Ndufa5, Ndufa9, Ndufab1, Ndufaf1, Ndufaf4, Ndufaf5, Ndufaf6, Ndufaf7, Ndufb10, Ndufb2, Ndufb3, Ndufb5, Ndufb7, Ndufb8, Ndufc2, Ndufs1, Ndufs2, Ndufs3, Ndufs4,
Ndufs7, Ndufs8, Ndufv1, Necap1, Necap2, Nedd4, Neil2, Nek2, Nek8, Nek9, Nemp2, Neu1, Neurl3, Neurl4, Nfasc, Nfat5, Nfatc2, Nfatc2ip, Nfe2l1, Nfs1, Nfu1, Nfx1, Nfyc, Ngdn, Ngrn,
Nhlrc3, Nif3l1, Nip7, Nipa2, Nisch, Nit1, Nkapd1, Nkapl, Nkx3-1, Nmbr, Nme1, Nme2, Nme4, Nmnat1, Nmrk1, Nmt1, Nmu, Nnt, Noa1, Noazfp, Nob1, Noc2l, Noc4l, Noct, Nol7,
Nol8, Nomo1, Nop2, Nop58, Nosip, Noxo1, Npat, Npdc1, Nphp3, Nploc4, Npm1, Nprl3, Nr1d1, Nr1h2, Nr2c1, Nr3c2, Nr4a1, Nrip3, Nrm, Nrtn, Nrxn1, Nsa2, Nsdhl, Nsfl1c, Nsg2,
Nsl1, Nsun2, Nsun5, Nsun6, Nt5dc1, Nt5m, Ntn3, Ntng2, Ntsr1, Nuak2, Nubp1, Nubpl, Nucleolin, Nudcd1, Nudcd2, Nudcd3, Nudt1, Nudt16, Nudt17, Nudt18, Nudt19, Nudt2, Nudt21, Nudt4, Nudt5,
Nudt6, Nudt8, Nudt9, Nufip2, Nup133, Nup214, Nup37, Nup85, Nup88, Nusap1, Nvl, Nxf1, Oaz1, Obsl1, Ocel1, Ociad1, Ocln, Ocrl, Ocstamp, Odad1, Odc1, Odf2, Odr4, Oga, Ogfod1,
Ogfod3, Olfm3, Olfml2b, Opa1, Opa3, Oprk1, Optc, Or52n4, Or6c214, Orc2, Orc3, Orc5, Orc6, Osbpl9, Osgin1, Osgin2, Ost4, Ostf1, Otub1, Otud1, Otud6b, Oxa1l, Oxct2b, Oxnad1, P2rx5,
Pabir1, Pabpc1, Pabpn1, Padi6, Paf1, Pafah1b1, Pafah2, Paip1, Paip2, Pakap, Palb2, Pals1, Pam, Pan3, Panx2, Papolb, Paqr6, Pard3, Pard3b, Parg, Park7, Parp11, Parp4, Parp6, Parpbp,
Parvb, Parvg, Pate2, Paxbp1, Paxip1, Paxx, Pbld1, Pbld2, Pbrm1, Pbx4, Pcbd2, Pcbp2, Pcca, Pccb, Pced1a, Pcid2, Pcmtd1, Pcna, Pcnp, Pcnx2, Pcnx3, Pcnx4, Pcsk7, Pcyox1, Pcyt1a,
Pdcd10, Pdcd2, Pdcd5, Pdcd6, Pdcl, Pde4d, Pde6d, Pde7a, Pdf, Pdgfc, Pdia3, Pdia5, Pdik1l, Pdk1, Pdk2, Pdlim7, Pdpr, Pdss2, Pdxdc1, Pdxp, Pemt, Per2, Perp, Pex10, Pex11b,
Pex13, Pex3, Pex6, Pex7, Pfdn2, Pfdn5, Pfkfb2, Pfn2, Pgap1, Pgap2, Pgghg, Pggt1b, Pgm1, Pgrmc2, Phax, Phf12, Phf14, Phf20, Phf20l1, Phf21b, Phf23, Phf3, Phf5a, Phf7, Phip,
Phlda2, Phldb1, Phldb3, Phlpp2, Pias4, Pick1, Pierce2, Piezo1, Pigc, Pigp, Pigq, Pigt, Pigu, Pigx, Pih1d2, Pik3ca, Pik3r2, Pikfyve, Pimreg, Pin1, Pink1, Pisd, Pitpnb, Pitpnm3, Piwil1,
Piwil2, Pjvk, Pkd2l2, Pkdcc, Pkn1, Pkn2, Pkn3, Pkp3, Pkp4, Pla2g2c, Plaa, Plag1, Plcd3, Plcg2, Plcl2, Plec, Plekha6, Plekha8, Plekhb2, Plekhd1, Plekhg4, Plekhg5, Plekhh3, Plekhm3, Plgrkt,
Plk5, Pllp, Plod1, Plpp5, Plppr5, Pls1, Pls3, Plscr3, Pltp, Plxnb1, Pmf1, Pmm1, Pmm2, Pms2, Pmvk, Pnn, Pno1, Pnrc1, Poc1a, Podxl2, Pofut4, Poglut2, Poldip2, Poldip3, Pole,
Pole3, Pole4, Polg2, Poli, Polq, Polr1a, Polr1e, Polr1f, Polr1h, Polr1has, Polr2a, Polr2b, Polr2c, Polr2e, Polr2f, Polr2i, Polr2j, Polr3b, Polr3c, Polr3d, Pomgnt2, Pomp, Pomt1, Pop5, Pop7,
Pou3f1, Ppcs, Ppdpf, Ppfia1, Ppib, Ppid, Ppil3, Ppil6, Ppip5k2, Ppm1a, Ppm1e, Ppm1g, Ppm1h, Ppp1cc, Ppp1r10, Ppp1r12b, Ppp1r16a, Ppp1r3c, Ppp1r3f, Ppp2r2d, Ppp2r3d, Ppp3cc, Ppp3r1, Ppp4c, Ppp4r2,
Ppp4r3a, Ppp5c, Pprc1, Pradc1, Prdm10, Prdm5, Prdx1, Prdx5, Prelid1, Prepl, Prickle4, Prkag2, Prkar1a, Prkar1b, Prkcd, Prkdc, Prkg2, Prkrip1, Prkx, Prmt2, Prmt7, Prn, Prnp, Prodh, Proser1,
Prpf18, Prpf3, Prpf38b, Prpf39, Prpf4, Prpf40b, Prpf6, Prpf8, Prpsap1, Prr14, Prr7, Prrc2c, Prrg2, Prss27, Prxl2a, Psat1, Psd2, Psen2, Psma1, Psma7, Psma8, Psmb1, Psmb2, Psmb3, Psmb6,
Psmb9, Psmc2, Psmd1, Psmd12, Psmd2, Psmd3, Psmd4, Psmd5, Psmd9, Psme3ip1, Psme4, Psmf1, Psmg1, Psmg3, Pspc1, Psph, Ptbp3, Ptcd3, Ptch2, Pten, Ptges2, Ptgr2, Ptgs2, Ptk2b, Ptp4a1,
Ptpa, Ptpdc1, Ptpn12, Ptpn21, Ptpn3, Ptpn4, Ptpn6, Ptpra, Ptpru, Pts, Pum2, Pum3, Pura, Pus10, Pus3, Pus7l, Pwwp2a, Pxmp2, Pxmp4, Pygo1, Qars1, Qdpr, Qki, Qrich1, R3hcc1,
Rab11fip2, Rab12, Rab13, Rab15, Rab1a, Rab24, Rab27a, Rab29, Rab2b, Rab30, Rab33b, Rab37, Rab3b, Rab3c, Rab3gap1, Rab40c, Rab4a, Rab5if, Rab8a, Rabgap1, Rabgef1, Rabggta, Rabggtb, Rabif, Rabl6,
Rack1, Rad17, Rad23a, Rad23b, Rad50, Rad51c, Rad54b, Rad54l2, Rad9a, Rad9b, Radil, Rae1, Rala, Ralgds, Ralgps2, Ramacl, Ramp2, Ranbp1, Ranbp2, Ranbp9, Rap1b, Rap1gds1, Rapgef1, Rarg, Rars2,
Rasal2, Rasgrf2, Rasgrp1, Rasl12, Rasl2-9, Rassf1, Rassf4, Raver2, Rb1cc1, Rbak, Rbbp6, Rbks, Rbl2, Rbm14, Rbm15, Rbm17, Rbm25, Rbm26, Rbm34, Rbm38, Rbm39, Rbm46, Rbm6, Rbm7, Rbms3,
Rbmxl1, Rbmxl2, Rc3h1, Rcbtb1, Rcbtb2, Rcc1, Rccd1, Rchy1, Rcl1, Rcn1, Rdh13, Rdh14, Rdh5, Rdx, Recql5, Reep2, Rell2, Relt, Reps1, Rer1, Rere, Rev1, Rex1bd, Rexo5, Rfc1,
Rfc3, Rfesd, Rffl, Rflna, Rft1, Rfx1, Rfxap, Rgl1, Rgl2, Rgp1, Rgs20, Rgs7, Rgs9, Rhbdd1, Rhbdd2, Rhbg, Rhd, Rhno1, Rhobtb1, Rhof, Rhot2, Rhpn1, Ric3, Rif1, Rims3,
Ring1, Rint1, Riok3, Riox2, Rmc1, Rmdn3, Rmi2, Rmnd1, Rnd1, Rnf10, Rnf103, Rnf114, Rnf115, Rnf128, Rnf13, Rnf130, Rnf145, Rnf146, Rnf152, Rnf157, Rnf167, Rnf17, Rnf19b, Rnf213, Rnf214,
Rnf215, Rnf216, Rnf220, Rnf227, Rnf25, Rnf32, Rnf38, Rnf44, Rnf6, Rnf7, Rnf8, Rnft2, Rnmt, Rnps1, Ro60, Rock1, Rock2, Romo1, Ror2, Rpa3, Rpain, Rpap2, Rpe, Rph3a, Rpia,
Rpl10a, Rpl13, Rpl13a, Rpl18, Rpl21, Rpl22, Rpl26, Rpl27, Rpl27a, Rpl28, Rpl3, Rpl30, Rpl36, Rpl36a, Rpl5, Rpl6, Rpl9, Rplp0, Rpp14, Rpp25, Rprd1b, Rprd2, Rps10, Rps12, Rps15,
Rps19, Rps19bp1, Rps20, Rps23, Rps27, Rps27a, Rps27l, Rps3a1, Rps5, Rps6, Rps6ka5, Rps8, Rps9, Rpusd3, Rpusd4, Rraga, Rragc, Rreb1, Rrm1, Rrm2, Rrp1, Rrp15, Rrs1, Rsad1, Rsbn1l,
Rsl24d1, Rsph3b, Rspry1, Rsrc1, Rsrp1, Rsu1, Rtraf, Rubcn, Runx3, S100pbp, Saal1, Sack1e, Sack1g, Sacs, Safb, Samd10, Samd12, Samd15, Samhd1, Samtor, Sanbr, Sap30bp, Sapcd2, Sar1b, Sart3,
Saxo2, Saxo4, Sbf1, Sbno2, Sbspon, Scaf4, Scaf8, Scand1, Scarb1, Sccpdh, Scd1, Scd2, Scfd1, Scg3, Scml2, Scml4, Scp2, Scpep1, Sct, Sdc1, Sdccag8, Sde2, Sdf2, Sdf4, Sdhaf2,
Sdk1, Sec13, Sec14l2, Sec16a, Sec22a, Sec22b, Sec23b, Sec24a, Sec61a1, Sec61a2, Sec62, Sec63, Secisbp2, Selenom, Selenot, Selenow, Sem1, Sema4d, Sema5b, Sema6b, Sema6c, Senp3, Senp5, Sephs2, Sepsecs,
Septin11, Septin2, Septin7, Septin9, Serf1, Serinc1, Serp1, Serpinb6c, Serpini1, Sertad2, Sesn1, Setd1b, Setd5, Setx, Sez6l2, Sf1, Sf3a1, Sf3a2, Sf3a3, Sf3b1, Sfi1, Sfswap, Sgip1, Sgk1, Sgk3,
Sgms1, Sgpp2, Sgsm1, Sgsm2, Sgsm3, Sgta, Sh2b1, Sh2b3, Sh2d5, Sh3bgrl3, Sh3bp1, Sh3bp4, Sh3bp5, Sh3gl1, Sh3rf1, Sh3rf3, Sharpin, Shc4, Shisa3, Shisa5, Shisa7, Shisal2a, Shpk, Shq1, Shroom3,
Siah1a, Sigmar1, Sike1, Sil1, Simc1, Sin3a, Sipa1l1, Sipa1l3, Sirt2, Sirt7, Skic8, Skp1, Slain1, Slbp, Slc10a3, Slc10a7, Slc11a1, Slc12a8, Slc15a4, Slc19a2, Slc1a1, Slc20a1, Slc22a21, Slc22a5, Slc24a5,
Slc25a11, Slc25a29, Slc25a3, Slc25a31, Slc25a32, Slc25a33, Slc25a36, Slc25a39, Slc25a4, Slc25a40, Slc25a54, Slc26a2, Slc27a4, Slc29a1, Slc2a3, Slc30a10, Slc30a2, Slc30a4, Slc30a5, Slc30a7, Slc30a9, Slc31a1, Slc33a1, Slc35a1, Slc35a3,
Slc35a4, Slc35b1, Slc35b2, Slc35e2, Slc35g2, Slc36a1, Slc37a1, Slc37a3, Slc38a10, Slc38a12, Slc38a6, Slc39a13, Slc39a14, Slc39a2, Slc41a2, Slc43a2, Slc4a3, Slc4a8, Slc61a1, Slc66a1, Slc6a17, Slc6a8, Slc7a6os, Slc7a7, Slc8a3,
Slc9a1, Slc9d1, Slco4c1, Slf1, Slit1, Slitrk5, Slk, Slpi, Sltm, Slx1b, Slx4, Slx4ip, Smap2, Smarca5, Smarcad1, Smarcb1, Smarcc1, Smarcc2, Smarce1, Smco2, Smcr8, Smdt1, Smg5, Smg7, Smg8,
Smim10l1, Smim17, Smim19, Smn1, Smoc2, Smpd2, Smpd3, Smtnl2, Smu1, Smurf2, Smyd3, Smyd5, Snap47, Snapc2, Snapc4, Snapin, Snca, Sncaip, Snrnp25, Snrnp27, Snrnp40, Snrnp48, Snrnp70, Snrpc, Snrpd3,
Snrpe, Snrpg, Snx1, Snx14, Snx15, Snx16, Snx17, Snx18, Snx21, Snx25, Snx32, Snx5, Socs5, Sorbs3, Sos1, Sp1, Sp100, Sp3, Sp4, Spaca1, Spaca9, Spag1, Spag5, Spart, Spata33,
Spcs1, Spcs2, Spdye4b, Specc1l, Spef1l, Spg11, Spg7, Sphk2, Spink10, Spock3, Spr, Spryd4, Spsb1, Spsb4, Sptb, Sptbn1, Sptlc1, Sra1, Srd5a1, Srebf2, Srf, Srgap2, Srgap3, Srm, Srp19,
Srp68, Srp72, Srp9, Srpk1, Srpra, Srr, Srrd, Srrm1, Srrm2, Srrm3, Srsf11, Srsf2, Srsf4, Srsf5, Srsf6, Srsf7, Srsf9, Ssbp1, Ssbp2, Ssh1, Ssr1, Ssr2, Sstr3, St13, St3gal2,
St3gal3, St3gal4, St3gal5, St6gal1, St6galnac2, St8sia5, Stag1, Stag3, Stam, Stam2, Stambpl1, Stard3nl, Stard9, Stat5b, Steap3, Stk16, Stk25, Stk31, Stk33, Stk36, Stk38, Stk38l, Stk40, Stmn1, Stoml2,
Ston1, Ston2, Stpg3, Strada, Stradb, Stt3a, Stt3b, Stx16, Stx18, Stx1a, Stxbp2, Stxbp3, Styxl1, Sucla2, Sugp1, Sugp2, Sugt1, Sulf2, Sumf1, Sumf2, Sumo1, Sun1, Supt16, Supt4a, Supt5,
Surf1, Surf2, Susd6, Suz12, Svop, Swap70, Swt1, Syce1, Syce2, Sycp2, Sycp3, Syk, Syncrip, Syndig1l, Syne3, Syne4, Synj1, Synm, Synpo2, Syt14, Syt2, Tacc2, Taco1, Tada3, Taf11,
Taf12, Taf13, Taf1b, Taf3, Taf6l, Taf7, Taf7l2, Taf9, Tagln, Tagln2, Tamm41, Tango6, Taok1, Taok3, Tap1, Tap2, Tarbp1, Tardbp, Tars2, Tasp1, Tatdn3, Tbc1d14, Tbc1d24, Tbc1d5, Tbc1d7,
Tbc1d8, Tbc1d9, Tbcb, Tbcd, Tbce, Tbk1, Tbl3, Tcam1, Tcea1, Tcea2, Tceal9, Tceanc2, Tcerg1, Tcf12, Tcf24, Tcf25, Tcf4, Tcf7l2, Tcof1, Tcp11, Tcte2, Tdg, Tdp2, Tdrd12, Tdrd3,
Tdrd9, Tdrp, Tedc1, Tedc2, Teddm2, Tefm, Telo2, Tent2, Tent4a, Tent4b, Tepsin, Terb1, Terf1, Tex14, Tex261, Tex30, Tfam, Tfcp2l1, Tfeb, Tfrc, Tgfa, Tgfb2, Tgfbrap1, Tgif2, Tgs1,
Thada, Thap1, Thap2, Thap4, Thap7, Them4, Themis2, Thoc1, Thoc3, Thop1, Thsd7b, Thumpd1, Thumpd2, Thumpd3, Tia1, Tigar, Tigd2, Tigd5, Timcc, Timm17a, Timm21, Timm22, Timm23, Tiparp, Tiprl,
Tk2, Tlcd3a, Tle2, Tle4, Tm2d2, Tm4sf5, Tm6sf1, Tm7sf2, Tm9sf2, Tma16, Tmbim4, Tmbim6, Tmc4, Tmcc2, Tmcc3, Tmco1, Tmed1, Tmed2, Tmed3, Tmed4, Tmed5, Tmed8, Tmed9, Tmem106c, Tmem11,
Tmem116, Tmem120b, Tmem121, Tmem126b, Tmem129, Tmem132c, Tmem135, Tmem145, Tmem14a, Tmem161a, Tmem167b, Tmem170, Tmem170b, Tmem175, Tmem179b, Tmem184b, Tmem186, Tmem191, Tmem219, Tmem222, Tmem223, Tmem230, Tmem258, Tmem263, Tmem275,
Tmem33, Tmem39a, Tmem42, Tmem59, Tmem62, Tmem64, Tmem68, Tmem79, Tmem80, Tmem89, Tmod4, Tmpo, Tmprss12, Tmprss5, Tmsb4x, Tmt1a3, Tmtc3, Tmx1, Tnfaip1, Tnfrsf13c, Tnfsf11, Tnip2, Tnk1, Tnks2, Tnpo1,
Tnrc6b, Tob1, Toe1, Tom1, Tom1l1, Tomm22, Tomm40, Tomm7, Top3a, Topaz1, Topors, Tor1a, Tor1aip1, Tor1aip2, Tor3a, Tox4, Tpcn1, Tpd52, Tpm1, Tpm2, Tpp2, Tppp, Tppp3, Tpr, Tpra1,
Tpt1, Tra2a, Tradd, Traf7, Tram1, Tram2, Trank1, Trappc13, Trappc6a, Trappc8, Trappc9, Trdmt1, Trf, Trhr2, Trib3, Trim13, Trim23, Trim35, Trim41, Trim44, Trip12, Trip4, Trir, Trit1, Trmo,
Trmt10a, Trmt112, Trmt2a, Trmt44, Trmt5, Trmu, Trp53bp1, Trp53i11, Trp53rkb, Trpc4ap, Trpm1, Trpm7, Trpm8, Trpv4, Trub1, Tsacc, Tsc22d1, Tsc22d2, Tsen15, Tsen54, Tsfm, Tsku, Tsnax, Tsnaxip1, Tspoap1,
Tsr1, Tssc4, Tssk3, Tssk6, Tstd2, Ttc13, Ttc14, Ttc19, Ttc21a, Ttc3, Ttc34, Ttc39c, Ttc39d, Ttc4, Ttc41, Ttc7, Tti2, Ttll3, Ttll5, Ttll7, Ttpa, Ttpal, Tuba1a, Tuba4a, Tube1,
Tubgcp4, Tubgcp5, Tusc1, Tut4, Tut7, Tvp23b, Twnk, Txlna, Txn2, Txndc17, Txndc9, Txnip, Txnl1, Txnl4a, Txnl4b, Tyw3, U2surp, Uap1, Uba2, Uba6, Ubac1, Ubac2, Ubap2, Ubb, Ubc,
Ube2c, Ube2f, Ube2g2, Ube2j2, Ube2q2, Ube2t, Ube2v2, Ube2w, Ube3a, Ube3b, Ube3c, Ube4a, Ubfd1, Ubiad1, Ubl4a, Ubn2, Ubr1, Ubr4, Ubtd1, Ubtd2, Ubxn10, Ubxn8, Uchl3, Uchl5, Uck2,
Ucp2, Ufl1, Ufsp2, Uggt1, Uggt2, Ugp2, Ugt1a1, Uhmk1, Uhrf2, Uimc1, Ulk4, Umad1, Unc50, Unc80, Ung, Upp1, Uqcc1, Uqcc2, Uqcr10, Uqcrc1, Uqcrc2, Uqcrfs1, Uqcrh, Uqcrq, Urb1,
Uros, Usb1, Usf2, Usf3, Usp1, Usp10, Usp12, Usp13, Usp19, Usp20, Usp24, Usp25, Usp3, Usp30, Usp34, Usp37, Usp40, Usp42, Usp48, Usp5, Usp53, Uspl1, Utp14b, Utp25, Utp3,
Utp4, Uxs1, Vac14, Vamp4, Vangl1, Vars1, Vars2, Vash1, Vasp, Vav2, Vcl, Vcpip1, Vdac1, Vezf1, Vhl, Vipas39, Vipr1, Vmac, Vpreb1a, Vps13a, Vps13d, Vps16, Vps18, Vps26c, Vps28,
Vps33a, Vps35, Vps37b, Vps39, Vps4b, Vps51, Vps53, Vps72, Vta1, Vwa8, Wac, Wapl, Wars1, Wasf1, Wasf2, Washc1, Washc4, Washc5, Wbp2nl, Wbp4, Wdfy1, Wdr11, Wdr12, Wdr18, Wdr25,
Wdr26, Wdr3, Wdr31, Wdr36, Wdr37, Wdr4, Wdr45b, Wdr53, Wdr54, Wdr70, Wdr75, Wdr76, Wdr77, Wdr90, Wdsub1, Wdtc1, Wee1, Wfdc1, Wfdc10, Wfdc3, Wif1, Wipi2, Wnk4, Wnt6, Wnt7a,
Wnt9b, Wwox, Wwp1, Wwp2, Xbp1, Xkr5, Xkr6, Xpa, Xpnpep1, Xpnpep3, Xpo4, Xpo6, Xrcc5, Xrcc6, Xrn1, Xrra1, Xtbd1, Xylt2, Yae1d1, Yars1, Yars2, Ybx1, Ybx2, Yeats4, Yes1,
Yif1a, Yipf2, Yju2b, Ylpm1, Yme1l1, Ypel2, Yrdc, Ythdc1, Ythdf1, Ythdf2, Ythdf3, Ywhae, Ywhag, Ywhah, Ywhaq, Ywhaz, Zap70, Zbed4, Zbtb11, Zbtb2, Zbtb21, Zbtb26, Zbtb40, Zbtb41, Zbtb49,
Zbtb5, Zbtb6, Zbtb7a, Zbtb9, Zc3h10, Zc3h12a, Zc3h13, Zc3h14, Zc3h15, Zc3h18, Zc3h3, Zc3h4, Zc3h6, Zcchc4, Zcchc7, Zcchc8, Zcwpw1, Zdbf2, Zdhhc1, Zdhhc13, Zdhhc16, Zdhhc17, Zdhhc18, Zdhhc2, Zdhhc5,
Zer1, Zfc3h1, Zfp101, Zfp105, Zfp106, Zfp109, Zfp11, Zfp113, Zfp114, Zfp119b, Zfp12, Zfp13, Zfp143, Zfp146, Zfp148, Zfp157, Zfp2, Zfp235, Zfp248, Zfp266, Zfp276, Zfp28, Zfp280d, Zfp281, Zfp282,
Zfp286, Zfp292, Zfp319, Zfp346, Zfp354a, Zfp354b, Zfp36, Zfp37, Zfp41, Zfp414, Zfp423, Zfp438, Zfp451, Zfp512b, Zfp518a, Zfp523, Zfp568, Zfp606, Zfp609, Zfp617, Zfp628, Zfp638, Zfp639, Zfp64, Zfp646,
Zfp661, Zfp664, Zfp668, Zfp68, Zfp709, Zfp710, Zfp715, Zfp719, Zfp729a, Zfp740, Zfp747, Zfp748, Zfp763, Zfp791, Zfp846, Zfp866, Zfp868, Zfp87, Zfp882, Zfp90, Zfp935, Zfp936, Zfp947, Zfp958, Zfp959,
Zfp961, Zfp985, Zfp988, Zfp994, Zfp998, Zfpl1, Zfyve9, Zgpat, Zic5, Zim1, Zkscan1, Zkscan16, Zkscan2, Zkscan3, Zkscan8, Zmat3, Zmat5, Zmym1, Zmym4, Zmynd12, Zmynd8, Znrf1, Znrf3, Zpbp, Zpbp2,
Zranb1, Zranb3, Zscan2, Zscan22, Zscan25, Zswim7, Zswim9, Zup1, Zw10, Zzef1, Zzz3

Transcription factor: Elob (elongin B)
